Aged memory B cell, Peripheral blood
Homo sapiens, CellMarker 2.0

Papers: Flow Cytometric-Based Analysis of Defects in Lymphocyte Differentiation and Function Due to Inborn Errors of Immunity. Frontiers in immunology 2019 (PMID 31552044)
Tissue: Peripheral blood
Condition: normal

Marker genes (4):
- ITGAX (integrin subunit alpha X): experiment (PMID 31552044)
- TBX21 (T-box transcription factor 21): experiment (PMID 31552044)
- FCRL5 (Fc receptor like 5): experiment (PMID 31552044)
- CD19 (CD19 molecule): experiment (PMID 31552044)
